Transcription factor: NFATC3 (nuclear factor of activated T cells 3)
Species: Homo sapiens
Database: ChEA3 tissue library, ovary
Content: genes co-expressed with the factor in samples of this tissue

Co-expressed genes (300):
H3P6, IST1, CTCF, AP1G1, PSME3IP1, CNOT1, CMTM4, BLOC1S5-TXNDC5, MAPK1IP1L, UTP4, DDX10, ATXN1L, LAP3P2, ARCN1, NACA3P, KPNA6, ATF7, CBX5, RIBC2, RHOA, SNW1, CASP2, RPL7P12, PSMF1, SCAMP2,
TPM3, PSMA2P3, H3P16, EMSY, TEAD1, UBE2J1, FBXO7, PDPR, EEF1A1P14, SMAP1, EFCAB14, MBIP, EEF1A1P6, YWHAE, BBX, CKLF, ARHGAP32, CMAHP, TARDBP, HMGN2, C2orf15, RP11-85G20.2, SPEN, RPL23AP97, ADAT1,
EIF4EP3, RP11-677N16.1, SPTLC2, ZNF135, SERTAD2, CS, PRDM2, RP11-486G15.1, NUCKS1, LYRM2, VTI1B, BAG5, WNK1, SEC31A, RPL5P32, PRPF8, GTF3C4, SLC25A17, DCAF16, NXF1, BBOF1, CDH1, SPCS2P4, RPL15P3, GGPS1,
STAU1, RP11-762I7.5, EEF1A1P26, PLP2, EIF4G2, NUDT3, RP11-713C19.2, H3-3B, AC069063.2, BCLAF1, PTPN2P1, HNRNPF, FAM120B, EEF1A1P36, LUZP1, SSR1, EZR, APEX2, MNAT1, NAE1, EIF4BP9, LSM12, IGKJ4, TXNP5, RP11-12A20.10,
CCNI, WDR33, DET1, BBOX1, AC011242.5, IGKJ2, RNF39, CLEC4D, BAG4, HMCES, CEP104, SRPRA, CLIC4P3, ANKRD40, TNPO3, IGLJ3, PARP2, IGKV3-20, PTPN13, SYNCRIP, TMA16, MAPRE2, NGDN, RP1-241P17.4, IGKJ5,
HNRNPR, SEMA3D, MICOS10P3, RNMT, VPS35, SLX4IP, AF196972.4, PIAS1, CBR4, BEND4, RP11-83M16.3, TAF12, BTBD3, KRT8P49, RARS2, OR10J6P, ARID5B, APEX1, ALKBH3, RCOR1, RP11-64K7.1, FKBP1AP2, DDX19B, EEF1GP6, CTD-2073O6.1,
ACTB, RP3-323K23.3, RPL21P44, RAMAC, DNAJC19P9, ACSM6, RPS6P22, EIF2S1, TRIM58, CIAPIN1, MTND6P18, CYB5B, RP11-468E2.6, AL772307.1, PSME3, IGLJ2, ATP5PF, IGKJ3, GPBP1, RP11-351I24.3, RP11-54I5.1, SFTPA2, MTCP1, IGHJ3, UBE2V1,
LARP1B, RP11-537I16.2, YTHDF2, CSNK2A2, RP3-467N11.2, ARLN, SAYSD1, CFAP20, TCF24, RP11-420J11.1, CTD-2287O16.1, DLGAP5, RP11-561N12.8, CSNK2A1, NOL7, RP5-875O13.7, RP11-267J23.1, PIP4K2C, RPS10P16, OFD1, YIPF6, RPL7AP8, KCTD9P2, RABIF, RTCB,
DPAGT1, ORC3, TMEM39A, IGLV3-32, PHAF1, GOLGB1, RP11-452D2.1, PPP3CA, RP11-187C18.4, RPA2, NPM1P38, S100A10, S100A11, JKAMPP1, GLULP4, PRELID1P2, IGKV3D-7, CD24P4, MED14, BROX, IGLC2, TMBIM6, IGKV7-3, NUP93, PDCL3,
SST, HAT1, AC090453.1, RCAN3, AGK, IGHV3-74, OR4A45P, LSM6, POLDIP3, LARP4B, RP11-193H5.7, RPL36AP15, IQCK, IGLV2-5, CTB-162E12.1, CTNND1, HSF2, ALDOA, TCP10L2, HNRNPUL1, AC018804.6, RP11-1035H13.3, YBX2P1, HSP90AA1, PSMB2,
UBA52P6, EZH2, RP1-140J1.4, TACC1, CLOCK, AC233755.2, KCNA1, RP11-34P1.2, RP11-641D5.1, GNG5, RP13-130D24.1, DAAM1, NOAZFP, IGLV2-14, CALU, NDUFC2-KCTD14, ZIM3, RPL41P2, RPL36AP21, OSCP1, RP11-123J14.4, TPI1, MAPRE1, RP11-831F12.3, RPL9P3,
NBDY, ABCF2, METTL18, SNTB2, ILF2, USP7, NKX2-1, PATL1, ZNF571, AC013410.1, KRT18P47, TMA16P1, RPL3P2, VTA1, CDK2, DEFA10P, VDAC2, USP10, RP11-204C16.4, TAF9B, TRAF6, IGLV3-17, AC002543.2, ADNP, CRNKL1
